# OLIG2

Organism: Mus musculus
Source: Enrichr library JASPAR PWM Mouse 2025
Set type: genes with a predicted binding motif of a transcription factor near the promoter
Resource: https://jaspar.elixir.no/

Genes (2500):
Cep85l, Ccny, Adcy9, Nr2e1, Tnpo1, Camsap2, SLFN11, Kank2, Gpr62, Susd6, Rgs7bp, Cacna1s, Ccdc12, Cnksr3, Zhx3, Pard6b, Luc7l2, Zfp14, Zfta, Mrps18c, Jph1, Creld1, Tgm3, Ppp1r3d, Irx1,
SIAH1, Pitpnm1, Bicc1, Ankrd13d, Kcne4, Tekt5, B3galt1, Egfl7, Prlhr, Snph, Nipal4, Acox3, Ubn1, Itgad, Npy5r, Oaz2, Ppp1r3e, Dchs2, Tmod2, Ddr1, Urb2, Hspbap1, Sla2, Adamts7, Rufy1,
Strbp, Chmp6, Slc35g2, Erlin1, Sv2c, Tepsin, Cse1l, Hoxa11, Gcat, Psme4, Six4, Gnb3, Krt73, Defa6, Prdm6, Smim26, Vwa1, Serpina9, Nherf4, Cnbd2, Snai3, Ak1, Cnih4, Ajuba, Rbbp7,
Ak8, Slc25a33, Kcnk4, Smad7, Smap2, Ccdc6, Satb1, Atxn1, Zfpm1, Cuzd1, Mcfd2, Mymk, OR4C45, Ffar3, Wnt3, Ramp2, Antxr2, Rpusd4, Marchf4, Tmem158, Scrib, Cldn23, Stk40, Elob, Qpctl,
Lpin3, Fndc3b, Thap7, Nutf2, Rasgrf2, Kcnq2, Lsm11, Pspn, Rapgef3, Lrrc14, Ypel5, Mterf1a, Adh7, Acsl1, Slc25a53, Or8b12, Pdlim2, Ufl1, Myoz1, Cdkn2c, Pld6, Gstm1, Klhdc7a, Setd1b, Lin54,
Ankrd23, Prmt6, Arid3b, H2ac4, Itgb1bp2, Cnksr2, Tada2b, Bin2, Dpf3, Atp5mk, Lfng, Erfe, Atf3, Mall, Spag6, Pde8a, Mlxipl, Insyn1, Dzip1, Ier5, Megf9, Rybp, Kdr, Zfp319, UTP14C,
Frmpd1, Nhs, Map4k5, Phc3, Hid1, Pagr1a, Prob1, Gcdh, Frmd5, Begain, Acot1, Emilin3, Slc23a1, Rnaseh2a, Sertad4, Ube2ql1, Bgn, Dock6, Thpo, Hbegf, Cdpf1, Mideas, Bcar3, Mis12, Gusb,
Prr16, Eda, Ccrl2, Dok5, Hs6st3, Adamts4, Togaram2, Ahcy, Smarcb1, Tor3a, Klrc1, Chrm3, Nat8, Rabl3, Map3k1, Stk24, Rbm20, Rwdd4a, Iqsec1, Anxa2, Kctd1, Cenpe, Polg2, Rgma, Pik3ap1,
Hccs, OR2A1, Lonrf3, S100a9, Nprl2, Eml5, Xrra1, Ctse, Ppp1r14d, Tmem235, Fank1, Dsg1a, Crtac1, Brsk2, Nudt22, Ankrd17, Tbc1d4, Ppcdc, Hdac11, Mipep, BOD1L1, Lrrc8c, Fpr2, Irak3, Rpp21,
Fgf22, Or52r1, Moxd1, Rnaseh1, PRAMEF7, Cfap99, Kdm8, Kcna5, Pthlh, Srms, Hamp, Cxxc1, Mapk6, Man1a2, Yrdc, Brd4, Neil1, Nxpe3, Wnt6, Gpr19, Stox1, Fndc8, Cabp1, Lmx1b, Omp,
Dlat, Srfbp1, Amigo1, Heca, Ccdc13, Nnt, Tbcc, Tldc2, Homer2, Adora2b, Ift70b, Stk39, Casq2, Nfkb1, SLFN12L, Ramp1, E2f3, Ngfr, Cgas, St8sia1, Fbxl22, Magi3, H2al3, Fbxw4, Crh,
Xbp1, Pdcd5, Ptbp1, Fbxl17, Stxbp5l, Ptprd, Isyna1, Got2, Mark3, Pou3f2, Nae1, Ankib1, C1ra, Sec31a, Htr7, Wdr81, Hmx3, Adgrl2, Smim19, Dcaf12l2, Smim29, Smim44, Cd2ap, Tor1aip1, Prdm8,
Cxcl3, Eogt, Ppp1r3c, Myo15a, Eloa, Morn1, Samd7, Ypel2, B3galt4, Mks1, E2f1, Otud3, Nr2f1, Slc22a5, Purb, Htr1b, Wdr53, Hey1, Lhx6, Supt5, Syngap1, Arhgef39, Il4ra, Cbr1, Triap1,
Ttbk1, Usp3, Fermt1, Rspo3, Pabpn1l, Arl6ip5, Stub1, FAM9B, Dcaf15, Oas1b, Slc7a1, Apbb1, Fezf1, Rab15, Syt17, P3h4, Cyth4, OR2T5, Macir, CDK11A, Lgi2, Scube1, Irf2, Rmnd5a, Cwc22,
Rap1gap2, Pcdh10, Caml, Tyw5, Tas1r1, Mapk1ip1l, Rwdd2a, Zfp385c, Ccdc137, Bcl11b, Dnajb2, Pnma8b, Ube2d1, Lhfpl3, Txnrd1, Brwd1, Pde7a, MSANTD3-TMEFF1, Htr6, Rac2, Cacnb1, Exosc7, Cdx2, Heatr5a, Adrm1,
Ttll7, Yaf2, Map7d1, Slc22a23, Nlrx1, Gpr176, Zfpm2, Cdc23, Sir2l1, Sco2, Reps1, Sc5d, OR14A2, Fam171a2, Bpgm, Kcnk6, Tex51, Sertad2, Kalrn, Il15, Hoxa2, Acadsb, Tmed3, C1qtnf5, Smim40,
KRTAP4-5, TAAR8, Dock4, Mtcl1, Prox1, Prickle2, Ssh1, Mvp, Igfbp7, Slc9a7, Wdr76, Get3, Twsg1, Med14, Gjc2, Clstn1, Med12l, Lrrc52, Ribc2, Appbp2, Rdh5, Actc1, Denr, Dbndd1, Haspin,
Gatm, Slc29a1, Ep400, Ccdc66, Trim42, Txndc9, Chuk, Ca5a, Ugt8a, Fgf1, Slc27a3, Npsr1, Dipk2b, Ctxnd1, Slc35g1, Copz1, Frs2, Duox2, Atl2, Epb41l4b, Nxn, Ost4, Rbm24, Carhsp1, Sh2d4b,
Gdf11, Fbxw7, Pip5k1b, Tecpr2, Zscan21, Mapk8ip3, Bfsp2, Tbx18, Med18, Snai2, B4gat1, Stx12, Nts, Anxa6, Tbkbp1, DYNLT2, Uba52, Gprc5c, Tbl3, Kctd8, Tgfb1, Strip1, Lrrc14b, Hpdl, Celsr2,
Anxa5, Dr1, Antkmt, Cherp, Ltbp3, Actr2, Arhgap26, Hdgfl3, Nefh, Zfp775, Jakmip2, Klhl34, Zfp661, Socs1, Adamts5, Vash2, Pnpla5, Sgca, Nppa, Tubb4b, Esyt3, Gjb3, Abcc9, Fkbp4, Snx12,
Brd1, Plat, Mien1, Atmin, Atxn7l1, Vps37b, Krtap16-1, Gys1, Taf7l, Timp4, H2aj, RAET1G, Bbs4, Plekhn1, Smyd1, Mfsd6, Tmem256, Chrna6, Asdurf, Chrna1, Cops6, Artn, Ttc7b, Cox8c, Sez6l,
Nat9, Macrod1, Cd27, Chga, SPINK9, Eml3, Etnk1, Uso1, Ica1l, Dvl3, Garin3, CYP3A5, Hras, Cdk2ap1, Stx11, Fbn2, Gpr180, Cyp17a1, Ca3, Fbll1, Pgls, Paxbp1, Pgm2l1, Snca, Kdm7a,
Wasl, Efhc2, Ak3, Rabep1, Glrx5, Pacs1, Cuedc1, Sel1l, Umodl1, Slc15a1, Fam229a, Usp43, Ppp1r14b, Fstl4, Mx1, VN1R5, Slc44a5, Serpinb9, Hcar1, Plcb3, Zic2, Stk17b, Fam53a, Nphs1, Pidd1,
ZNF804B, Amt, Unc13d, Aldh3a1, Znrf4, Wdr27, Cbln4, Mast2, Mcub, Tmod3, Wapl, Rflnb, Egln3, Aknad1, Erbb4, Adrb3, Mtmr6, Ccl8, Pabpc1l2b, Tox4, Fam13b, Pvalb, Rrbp1, Mavs, Gpat2,
Plp1, Adamts12, Tent5c, Pitpnm2, Tinf2, Sgk3, Prima1, Fhdc1, H2bc4, Fam13a, Dlgap4, Rgs9bp, Gm527, Pes1, Rps6, Ubtd1, Kpnb1, Gfap, Loxl1, Nipal1, Hr, Ptgfrn, Slc16a7, Ubac1, Fgf20,
Mrpl14, SLC25A52, Tex35, Ccl2, Nexn, Ndufaf8, Cnfn, Agap1, Zbtb25, Ctbp1, Spock2, Cfl2, Epcam, Nrbf2, Helq, Atp2a2, Septin3, Tapt1, Arl4c, Ctsd, Vps37d, Hecw2, Cep152, Zc3h14, Card19,
Ndufs4, Galnt14, Tnfrsf1b, Kpna2, Cfap298, Zfp580, Tesc, Rxra, Htra3, Unc5d, Raet1e, Spata3, Dbh, Ccdc86, Tafa4, Mmp11, Ppp1r12b, Tmeff2, Tssk3, Fam3d, Ano6, Fam174a, Vat1, Rnase13, Esam,
Selenoo, Map3k4, Pdcd4, Lrrn1, Wfdc8, Xxylt1, Elof1, Fam135a, Pth1r, Or4e1, Plekha2, Calhm4, Map3k10, Apba1, Tceal6, Dlc1, Sipa1, Trhde, Hspa1b, Ism1, Gadd45g, Ppp3ca, Rab40b, Efcab12, Telo2,
Lpcat4, Bhlhe40, Eomes, Rgsl1, Myb, Gtsf1, Nrcam, Mapk4, Tmem204, CYP4F2, Nob1, Mettl23, Anks6, Bmp2k, Or8k3, Nav3, Tut7, Cacna2d1, Stim2, Npr1, Bnc2, Cacna2d4, Usb1, NPY4R2, Fam13c,
Dach1, Rpl35, Mst1r, Ppp1r12a, Tmem255a, Exoc6b, Trmt61a, Kcnab3, Otud7a, Camk2n2, Rhof, Zmynd10, ZNF34, Tm9sf1, Cmpk1, Tigd3, Ecel1, Cav3, Frmd7, Wbp4, Ywhaz, Gpr179, Phldb1, Sppl2a, Glt6d1,
Irs4, Cplx1, Cux2, Stt3b, Gnai1, Creb3l3, ZNF845, DHRS4L2, Atp1a3, Rps6kb1, Adamts2, Purg, Adam10, Gbx2, S100a2, Fbxo32, Cecr2, Pdhx, Prcd, Clca2, Or56b1, Ppwd1, Slc35e3, Mcm3, Apol7a,
Slc34a3, Bcl7c, Ier5l, Ap3m1, Cldn8, Gata5, Fbxo17, Zfp219, Sdk2, Slitrk6, Dcaf10, Rnf185, Nudt19, Gmppb, Mims2, Zfp354b, Nid2, Mrps34, Prkdc, Atg4a, Ctif, Pycard, SSX4B, Sox4, Pzp2,
Sts, Ghr, Mbtps1, Sncg, Nalcn, Zmat3, Jmjd6, Jkamp, Cmklr1, Macf1, Trim62, Itgb1, KRTAP13-3, Pip4k2c, Sec31b, Dtx4, Tmem266, Calcb, Pnma1, Slc38a1, Nsg2, Scfd2, Wipi1, Grm5, Dnajc4,
Ppp2r3a, Dmtf1, Chchd5, Vcf2, Tubgcp5, Ttpal, Prkd2, Acacb, ZNF570, Ppp1r13b, Obscn, Klhl12, Tsc22d4, Zbtb16, Cfap20dc, Slc41a2, Fgfr3, Dpysl2, Scn7a, Hps5, Vwa2, Kcng4, Pcbp1, Praf2, Slc25a42,
Gna11, Ergic2, Plxnb2, Man2a1, Ccdc9b, Bnip2, Rtl8c, Rnf217, Ptgr2, Calml3, Des, Gtf2h1, Ackr1, Prl, St3gal1, Cbfa2t3, Zbtb2, Tmcc1, Hes3, CLDN34, Eloc, Mrpl38, Nkpd1, Ptpn4, Rasal3,
Plxnb3, Trim33, Fgfbp3, Atp1b1, Krt35, Padi2, Ppfia4, Glis1, Mrm1, Slc39a14, Ncoa3, Tbc1d30, Tmem98, Vps26a, Acot11, Ppm1n, Cc2d1b, Ago4, Klhdc8b, Areg, Clrn1, Hrc, Sned1, Sync, Alyref,
Catsper1, Zkscan4, Sox18, ZNF777, Bicd2, Cdc34, Kat6a, Rnf212, Herpud2, Abcc1, PPP1R2B, E4f1, Kif1b, Avpi1, Otos, Fkbp1b, Ptprk, Pir, C2cd4c, Erich4, Sil1, Hmx1, Sox3, Rbm6, C1qtnf1,
Smad3, Diras2, Tnni1, Jag2, Angpt2, Hnf1a, Slc4a3, Ptafr, Pdk3, Ccdc39, Zfp692, Edaradd, Rab3c, Cldn25, Tmbim4, Commd7, Sdc1, Arf3, Rnf157, Zfp367, Gdf6, Trappc11, Tff1, Bltp3b, Rarb,
C1qtnf3, Ift27, Daam1, Plvap, Nip7, Tpmt, Smap1, Rab33a, Disc1, Psmb11, Ctu2, Ccdc116, Pgp, Ankle1, Kcnn1, Mapk11, Zbtb5, Lonrf2, Six5, Nudt11, Pycr1, Lca5l, Nras, Gdpd1, Gnpda1,
Fnta, Slc25a2, Calr, Metap1, Plp2, Rcl1, Asah1, Ace, Ap1ar, Rrp15, Ncaph, Rsu1, ERVFRD-1, Hook2, Nckap5, Gspt1, Nptx2, Hic1, Spsb4, Bdkrb2, Snx14, Sack1f, CYP2J2, Efna1, Rasl11b,
Unc5a, Rspo2, Pfn2, Rhcg, Itga1, Krt80, Clpsl2, Kdm2a, Kdm3a, Suds3, Vps13d, Idi1, Zfp28, Zc3h12d, Spop, Calm1, Ppp1r17, Rbm8a, Adgrf1, Cnot2, Myo1h, Cdh15, Fam217b, Azin1, Ifnl2, Esyt1,
Rnf152, Lin28a, Dmrt1, Mrgpre, Nanos3, Fam3c, Gprin1, Foxn1, Nhlrc1, Wdr25, Pgrmc2, Ermard, Cacng7, Trpt1, Muc20, Axin2, Tram1, Glyctk, ALPP, Dmrtb1, Gpr108, Tmem18, Prps2, Ankrd44, Soat2,
Fam114a2, Gsn, Il22, Myh9, CHRFAM7A, Kpna7, Pcdhb5, Gbp6, Stat3, Lrrfip1, Zcchc12, Cdh13, Fam193b, Ferry3, Mon2, Cul3, Khdrbs1, Pnliprp1, Mospd3, Elmod1, Prodh2, Elmod2, Nxph3, Slc27a4, Prickle1,
Il1r2, Bmf, Nsd2, Ttc7, Iqck, ZNF483, Kiss1, SLC60A2, Ctns, Clspn, Abi1, Calhm1, Ppp2r5e, Eif4ebp1, Trpc4ap, Calhm3, Ikzf5, Eef1a2, Rasef, Zfp511, Vps16, Sbspon, Arrb2, Trpm2, Sgcd,
Pus3, TNFRSF10D, Chac1, Epor, Ltbp1, Rcor3, Hdac9, Cadps2, Tent4b, Zbtb1, Exoc4, Wdr47, Pdik1l, Chst2, Plbd2, Srd5a2, Cacna1g, Ufm1, Col11a2, Aatf, Fam184a, Krt79, Ppp3r2, Kcnmb1, Nrg3,
Ruvbl2, Ceacam16, Ifit3, Saxo1, Stard13, Fate1, Ptprj, Ppfia1, Ldhb, Tcf7l2, Ltb4r2, Agtr1a, Kcne3, Srsf4, Lrig2, Clk3, Herc6, REG1A, Map6d1, Znhit6, ZNF292, CCL21, Ppp1r9a, KRTAP4-12, Mprip,
Zfhx2, Dstyk, Obsl1, Gcc2, Setdb1, Tacr1, Ptprm, Shisa2, Cyp1b1, Taf9, Cracr2b, Calca, Ndel1, Lefty1, Maz, Slc25a16, Evc, Prag1, Gab2, Ang, Plin4, Slc44a1, Nexmif, Cgrrf1, Slc8a3,
Nova2, Dcun1d4, Ryr2, Ca5b, Tgfbrap1, Lzts1, Fam135b, Sult2a1, Myc, Lrp2, Mmel1, Xpa, Sec24d, Tdrd6, Pds5a, LILRB5, Gpx6, Dpcd, Vkorc1, Scel, Trim52, Shmt1, B3gnt5, SERPINB1, Frat1,
LY6S, Nkain3, Ppp6r1, Cbll1, Pabir2, Fnip1, Cdc5l, Evi2a, Slc25a37, Ppargc1b, Myl12b, Smim32, Ptk2, Neurog2, Nt5c2, Naaladl1, KRTAP5-11, Dpep3, Gal3st3, Filip1l, Sos1, Tmem221, Iba57, Clasp1, Fam151a,
Rplp1, Noc4l, TAS2R10, Dgcr8, Nipal2, Kics2, Nav1, Arpc1b, Foxp3, Phf12, Usp32, Uxs1, ZNF780A, Pbx3, Abhd2, Xrn2, Fgf21, Reln, Ehmt1, Mkrn3, Klhl40, Syne3, Clec14a, Eng, MS4A6A,
Arfgap2, LOC107987479, S1pr3, Klf14, Slc25a24, Ncapg, DYNLT1, Fgf7, Tmem214, Lrif1, Trim23, Tsc1, Csf1, Atp13a3, Pdxdc1, Pdzd2, Alg12, Lrrc55, Sycp1, Sulf2, Hecw1, Abhd6, Ksr2, Cirbp, Sh2d6,
Hivep2, Tomm34, Tanc2, Fem1c, Ascc2, Pkia, Slc22a17, Srrm2, Nle1, Nrk, Fcer1g, Or2ag2, Agap3, Hlx, Gsg1l, H2bc13, Nacc1, Gpr21, Sec11c, Pik3cb, Cep170, Irf2bpl, Grep1, Rrm2b, Angpt4,
Egr4, Elovl1, Mcat, OR7E24, Slc10a4, Rims2, ZNF469, Msln, Pm20d2, Cpa1, Ndufb6, Atp1a2, Tcerg1l, Mrc2, Reep5, Chd6, Npepps, Dis3l2, Plekhf2, Skil, Parm1, Scmh1, Gpc1, Naa30, Pnldc1,
Slc22a2, Mppe1, Arhgef28, Pkd1l3, Sppl3, Btbd8, Lrrc17, Gpr37l1, Pank1, Ncbp2as2, Dnajb11, Dsc3, C2cd4d, Thsd7b, Oxld1, Sec16b, Nhsl1, Hunk, Ptprcap, Brip1, Lrch2, Ptgfr, Dclre1a, Ubl3, Clcn3,
Ehhadh, Rdh16, Jcad, Pgpep1l, Calcoco1, Cacna1e, Il5, Slf2, Slc27a1, Tpd52l2, Ipo8, Trp73, Syk, Metrn, Ovol3, Crybg1, Pla2g3, Tktl1, Lats2, Cracr2a, Zbtb18, Pnpla7, Fam76a, Ado, Gatc,
ARMCX5-GPRASP2, Asb10, Gamt, Lamc2, Npepl1, Hoxa5, Aoc1, Cnnm2, Rmi2, Mapre2, Ubn2, Prap1, Tmem9b, Pkd2l1, Gnl2, Mri1, Plce1, Stat2, Tmtc4, Pigq, Exoc3l, Dab2ip, Pou4f1, Dynlrb2, Card10,
Gabra5, Fdx1, Or2h1, Cbln1, Enthd1, Hcn4, Spire1, LOC102724652, Triml1, S100a8, Irs2, Nppc, Slc6a17, Depp1, Tnfrsf1a, Mixl1, Zbtb7c, Kank4, Mrpl48, Zc3h7a, Pkd1, Commd4, Pdlim3, Mast4, Pcnx4,
Rnf14, Iqgap2, Ark2c, Or4b1, Cd209b, Clcnka, Zbtb10, Angptl2, Abhd16b, Asb1, Birc5, Sidt2, Myl12a, Ptpn12, Hsp90aa1, P3h2, Atp2a1, Sgtb, Dele1, Kcnk16, Tusc1, Lrig1, Myom1, Tmem278, Sycp2,
Mpv17l, Misp3, Kncn, Ankrd66, BUB1B-PAK6, Exoc8, Esco1, Zdhhc3, Fbxo28, Dpep2, Tmem231, Numbl, Pex14, Krt5, Frem1, Cygb, Zdhhc22, FAM236B, Ormdl3, Dmpk, Spns2, Zdhhc16, Krt24, Sepsecs, Bmpr1a,
Klhl17, Mapkapk5, Tmed8, Ift25, Mog, Scimp, Myom2, Rbms2, Dctn5, Tbc1d8, Trim60, Caap1, Lep, Ncald, Kcnf1, Ccno, Slc25a32, Inha, C4a, Rhbdf1, Mrpl1, Sycp3, Mical1, Pou2f2, Heyl,
CT45A10, Adsl, Rap1gds1, Wwc2, Tbx4, Prpf40b, Cd200r1, Tas1r3, Myadml2, Sapcd1, Mgat5b, Enho, Asb18, Pde4dip, Exosc1, Nup50, Galk1, Mecp2, Hspb7, Zfyve28, Grik5, Fbxo11, Cep78, Il17f, Nagk,
Adamtsl2, Ranbp9, Myo1d, Cgnl1, Bloc1s2, Tnnt2, Ctrb1, Rab13, Dmap1, 6430548M08Rik, Dhrs7, RBMY1D, Fmn2, Foxb1, Vps51, Tcof1, Ctxn3, Ppp1r3f, Epn2, Mfap1a, Synj1, Sptlc2, Acvr1c, Fbxl2, Pold1,
Dennd6a, Lrrc56, Jazf1, Mob4, Ctsa, Vps33b, Pink1, Arhgap35, Gabrp, Lnpk, Musk, Paxip1, Rusf1, Prkca, Bag2, Ibtk, Atp8a2, Tubg2, Slc25a22, Hes6, Wdfy3, Mtfr1, Adam18, Tceanc2, Upk1a,
Ube2d2a, Havcr1, Kat2a, Rbm5, Ostf1, Uhmk1, Bcl2l11, Or6b3, Cables2, Tonsl, Xkr4, Slc6a20b, Tnni3, Krt76, Abcb6, Sbf2, Gsta5, Mtss1, Gli3, Aida, Phf14, Pmpca, Dpt, Foxn2, Flt1,
SRRM5, Hs2st1, Cdt1, Sh2d3c, Il11ra1, Stmn4, Fam78b, Idi2, Cd70, Arfgef1, Kcna6, Adgrg6, Kcnk9, Cd9, Pde3b, Fam98a, Astl, Steap4, CTAG1B, Rnf112, Pccb, Letmd1, Klhl36, Tmtc1, Papln,
Mia3, Gtf3c4, Jag1, Tex44, Smim46, Nab1, Fam111a, Cd209a, Coro1c, Nanos1, Slc35h1, Or10a3, Dnah9, Krt34, Pde8b, Kremen2, Mroh6, Agrp, Parp12, Pllp, Irf2bp1, Ddhd1, Slc22a13, Gys2, Adcy8,
Lhx3, Acap2, Mgrn1, Hnrnpl, ZNF623, Cavin3, Poll, Cggbp1, Cxcl13, Rxfp4, Sardh, H1f10, Svs3a, Hapstr2, Klhl1, Fut1, Alg5, Pex5l, Asap2, Ust, Tmem200a, Amdhd2, Ankrd13c, Usp42, CYP4F12,
Slc44a4, KIAA0930, Ankrd37, Dph2, Stk38, Rtn4rl1, Gpr135, Trio, Dock11, Zcchc24, Rilpl1, Ltbr, Clec2d, Zbtb12, Fdft1, Rab39a, Nol10, Stk4, Tox3, Elac1, Ptges3l, Rock1, Eif4g2, Lmbr1l, Bacc1,
Dkk1, Zbp1, Actn1, Pkn2, Cap1, Thsd7a, Csnk1d, Kmt2c, Adnp, Pou3f3, G0s2, KRTAP4-3, Slc66a1, Mab21l2, Rasgef1b, Fam43b, Rnf166, Ldhd, Synm, Tubb2a, Fam222a, Edem2, Nkiras2, Acp7, Ndst4,
Krtap5-2, Rbm15, Enoph1, Cnnm3, Parp8, PWWP4, Sytl1, Rfesd, Degs1, KIAA1217, Cabp4, Ccdc85c, Rps6kc1, Hmga2, Smpd2, Msl1, Shtn1, Ndufb10, Aagab, Bspry, Sdccag8, Abhd1, Fry, Aldh3b2, Tppp3,
Ccr7, Ddx56, B4galnt2, Cdc25b, Crkl, Arhgef7, Nudt16, Ttc13, Matn1, Scand1, Armcx1, Adgrf3, Glyr1, Armc8, Pop5, Sectm1b, Krtap26-1, Psapl1, Draxin, Qng1, Myh3, Ccdc85a, Capn3, Fbxo45, Mxd1,
Usp20, Cnot3, Btnl4, Atp4a, Tm4sf1, Rnf222, Sct, Atp8b1, Zswim3, Mark2, Chic2, Grid1, Tmem64, Pgam2, Kctd3, Gls2, Osbpl10, Tmigd1, Prdx5, Igf2bp3, Rpl10a, Cdk8, Mindy2, Tubb4a, Cdca8,
Fscb, Ascl1, Spred1, Spo11, Pcbp4, Cmss1, Lhcgr, Osbpl8, Isl1, Tapbp, Lhfpl6, Emx2, Kdm1a, Or4c15, U2af1, Ptprt, Foxp4, Tmem250, Ptpmt1, A4galt, Fbp1, Ccer2, Picalm, Plxnc1, Arhgef37,
Mov10, Natd1, ZNF280B, Snx18, Tmem164, Rab33b, Proc, Shoc1, Enpp2, Ccin, Fmn1, Dscam, Mfap4, Septin11, Egln1, Ddost, Ret, LOC102724023, Lins1, Cd180, Bsnd, Tmem79, Ccdc69, Nlk, Nr4a3,
Elmo3, Gcnt7, Pcmtd1, Marchf9, Dusp12, Smad6, Gal3st1, Slc17a6, Ppil6, Tulp2, Abr, Sfrp5, Fam163b, Slco5a1, Tfap4, Nfkbia, Vwc2, Prkar1a, Nat10, Dynll1, Slc25a34, Eme2, Tnip2, Ptcra, Rsph6a,
Sgpp1, Cdc42bpa, Dpy19l3, Panx1, Ltb, F8, Zfp91, Tmem132a, Zdhhc1, Trim8, Safb, Tmem216, Tmem109, Rhou, Gjd3, Ly96, ZNF395, Gtf2a1, Alk, Rom1, Gtpbp1, Pcdh12, Tcf24, Mrgprx1, Akr1b10,
Fyco1, Slc25a15, Smarca2, Timp2, Tdrd5, Fat1, Mvb12b, Sox5, Krtap4-1, Mfge8, Slc19a1, Gadd45a, Cdh11, Tex261, Smad5, Cpz, Aamdc, Zp4-ps, Kif5b, Eif4a3, Rps6ka2, Irs1, Ccdc92, Vdac2, Nlrp4e,
Xkr6, Brf2, Ctps1, Irf2bp2, KRT6C, Cxcl10, Fkbp3, Slc20a2, Usp48, Rasal2, Lrrc42, Ostm1, KIAA2012, Eif5b, Spef1, Arv1, Wnt4, Lingo2, Cdh4, Tmem132d, Zfp451, Palb2, Asphd2, Dnajc9, Tfpi,
Fblim1, Prrc2a, Rab14, Hjv, Large1, Optn, Or2a14, Trim26, Trim50, Cenpm, Ssc5d, Cemip2, Clock, Dnajc1, Inpp5a, AKR7L, Atp6v0e, Fut4, Tstd1, Zrsr2, Slc10a6, Tmem86a, Ppp3cc, Nln, MUC3B,
Morc4, Gli2, Whrn, Scrn1, Mafb, Neto1, Fam219b, Nol9, Txndc16, RSPH3, Rph3al, SPDYE21, Adamtsl5, Kcnc2, Fgf13, Pik3r1, Hpcal1, Tial1, Cog8, Ncoa1, Tead4, Mxd3, Bhmt, Aanat, Gstp1,
Apbb2, Glul, Gne, Sox10, Rras2, Lemd3, Tmem233, Ank2, Ppm1h, Plpp7, Grb2, Bet1l, Ybx1, Cyp2u1, Polr1d, Golim4, Slc39a8, Krit1, Tril, ISOC2, Nkain2, Rcan3, Matn4, Fzd10, Trim39,
Btbd19, Kif1a, Eea1, Ikbip, Arhgap44, Tfap2e, Six6, Pa2g4, Pcdh1, Grik4, Chct1, Cited2, Sox11, Mymx, Mansc4, Arhgap8, Gucy1a2, Stx7, Appl1, Cinp, H1f4, Npr2, Jmjd8, Oxgr1, Kcnip2,
Ddx25, Phactr2, Tcf20, Nol6, Med17, Srrm3, Sowahb, Ext1, Ctrl, Galnt18, Vasp, Bdkrb1, Garem1, Mrpl40, Hspb2, Efcab8, Grik3, Acaa1a, Gns, Nbeal1, Clic4, Raph1, Cyb5r2, Usp28, Zbtb17,
Mmp28, Id1, Lrba, Csrnp2, Wasf2, Mtcl2, Pcsk5, Dlgap3, Wars1, Cnot12, Enah, Gramd1b, Slc2a10, Eeig2, Acly, Map2k1, Epha6, Lhx4, Or5d14, Krtap1-4, Gucy1a1, Hycc1, Tnfrsf11b, Ddx51, Ccn6,
Sox12, Setd5, Amhr2, Mfap3, Stk25, Fzd9, Sft2d3, Kpna3, Dppa2, Man1c1, Lrtm1, Klk1, Pax7, Prpsap1, Dpp3, Slc35a3, Pcdh7, Sptssb, Pik3c2a, Idh2, Prdm4, Pygm, Nav2, Dapp1, Frem2,
Vcam1, Diras1, Selenof, Stxbp6, Mex3b, S1pr4, KRTAP10-11, Spaca4, Eif4e1b, Bpnt1, Jam2, Syde1, Kctd12, Lrrc9, Mpp2, Stk35, Ndufv2, Slc16a10, Elavl1, Hrh3, Sult4a1, Plekha1, Terb1, Pcdha4, Krtap24-1,
Marveld2, Dner, Pla2g2f, Mink1, Tcn2, Usp9x, Ripk2, Mctp2, Krt32, Dnajb1, Pnoc, Zfp664, Pdia2, Gna12, Gsdmc, Ctnna2, Slamf9, Nwd1, Garin2, Ash1l, Sbk1, Erh, Sprtn, Hmgb3, Mindy4,
Serpinb6a, Drd2, Eef1akmt4, C1galt1, Afg1l, Dhx15, Celsr1, Npm3, Slc25a1, Enpp4, Nccrp1, Dnaaf11, Gpr6, Ankrd12, Mrps5, Nps, Laptm4b, Cd300lf, Sptb, Zfand3, Trp53inp1, Nog, Wdr20, Slc2a7, Cyb561d2,
Xpo4, Gramd2a, Trim68, Zglp1, Ninj1, Wt1, Ddit4, SGO2, Dnmt3b, Gsdma, Slc35e4, Hipk3, Ralgps1, Plekho2, Krt33a, Anxa9, Puf60, Agrn, Sh3rf3, Stac3, Mylk4, Acsl4, Slc25a21, OR5H15, Tmie,
Sh3bp5, Prom2, Mnx1, KIAA0040, Pcdha1, Trpc4, Peds1, Ubxn10, Zbtb8a, Setd7, Smg9, Tubb6, Fa2h, Soat1, Sh3bgrl, Strada, Tlr9, Scaf4, Spns1, Exosc3, Nup188, Prrt1b, Hnrnpu, Sowaha, Igfbp3,
Creb3l1, Pag1, Mtarc1, Prss2, Lrrc63, Ints8, Eya2, Usp25, Lrrc25, Aadat, Siglec15, Fastkd1, Def6, Cebpd, Siah2, Msantd5, Or5an1, Abhd3, Krtap29-1, Acss1, Gtpbp2, ZNF362, Esrp2, Capn15, Msh5,
Cpxm1, Tmem25, Lmo1, OR2AK2, Stxbp5, Rc3h2, Tmem121b, H4C15, Ddx42, Nmrk1, Unc13c, Btbd17, Mrps16, Cd248, Tgif1, Nudcd1, Slc13a2, B3galnt1, Spg11, Cdh12, Gpr146, Xpnpep2, Dagla, Crhr1, Metap2,
Tpgs1, Cdc50b, Derl2, Tmem101, Dcaf13, Prrt4, Actg2, Slc35d1, Lbx1, Haus5, ZNF233, Fbln1, Mycn, Ptch1, Unc93a, Scn1b, Rbbp9, Pdzrn3, Ctbp2, Arpc5l, Gpr20, Muc16, Man2b2, Myo1b, Slc5a11,
Ikzf3, Zbtb22, Cgref1, Slc24a4, Scn11a, ZNF429, Rev1, Slc38a2, Cdx1, Socs5, Foxc1, Cd82, Atp1b2, Dhx33, Dbr1, Tubd1, Tnfaip3, Lrrc7, Pck1, Cul5, Adam20, Vps37a, Samd5, Ebf2, Barhl2,
Cmtm7, Acsf3, Rgmb, Ggnbp2, Map3k9, Mocos, Pde11a, St8sia2, Cd151, Sec14l2, P2rx6, Sema7a, Galntl6, Cby3, Zfp36l2, Pank2, Safb2, Aff2, Rfk, Rala, Slc60a1, Lypd8, Ccl28, Znhit3, Synrg,
Pcsk2, Evi5, Nrsn1, Pip4k2a, Il6ra, Rbsn, Pitx3, Tpm2, Ifna7, Cenpb, Kctd11, Plekha7, Spag11a, H2BC5, Rrp7a, Trim61, Tmem65, Prmt1, Sntb1, Klc3, Iqcb1, Smim5, Mael, Slc35d3, Drg2,
Ubtf, Stxbp1, Pdxp, Erc2, Klhl13, Dcaf5, Nfe2l3, Gdnf, Nsmaf, ZNF398, Fam174b, Kcnip3, Lrrc10b, Cers6, Mospd1, Dll3, Gcnt1, Fundc2, Bend5, Krt36, Srr, Hoxa13, Tfap2c, Fbxw20, Ffar2,
Mfng, Colec11, Pdgfb, Cdc42se2, Edf1, Mkrn1, Cks2, Dgkh, Wwtr1, Ppm1l, Tsc22d2, Stk10, Slc26a6, SERPINA3, Tgm5, Enpp5, Nr4a2, Ggt5, Abca5, Cobl, Entr1, Cd55, Rassf3, Fam110a, Doc2a,
Dipk1b, Gpr88, Npm2, Atp5po, Acsl3, CYP4F8, Lrrc27, Mmp24, Sgms2, Tmt1a, Fadd, Mrpl15, Cdk13, Pou3f1, Mpv17, Gjb2, Ncbp2, Zc2hc1b, Prss23, Wipf3, Usp1, Nap1l5, Ankrd50, Pacsin3, Trip11,
Nlrp5, ADH6, Pou2f3, Smg5, Atxn2l, Bub1b, Fryl, Slc25a28, Micu2, OR5P2, Nkain1, Fbxo33, Oxtr, Tet3, Dok3, Wrnip1, Rab35, Ndufb11, Ncoa7, Htra4, Sh3glb1, Alg10, Fbxo21, Nkx1-2
